Set: ETS1
Species: Homo sapiens
Database: Enrichr library Transcription Factor PPIs
Set type: proteins that physically interact with the named protein or belong to its complex

Genes (102):
- GSK3B (glycogen synthase kinase 3 beta)
- NOMO2 (NODAL modulator 2)
- NEFM (neurofilament medium chain)
- GATA3 (GATA binding protein 3)
- XRCC6 (X-ray repair cross complementing 6)
- MAPK1 (mitogen-activated protein kinase 1)
- DAXX (death domain associated protein)
- WDR17 (WD repeat domain 17)
- NFKB1 (nuclear factor kappa B subunit 1)
- ZFR (zinc finger RNA binding protein)
- FOS (Fos proto-oncogene, AP-1 transcription factor subunit)
- MAF (MAF bZIP transcription factor)
- STAT6 (signal transducer and activator of transcription 6)
- EIF3D (eukaryotic translation initiation factor 3 subunit D)
- CYP51A1 (cytochrome P450 family 51 subfamily A member 1)
- PHF14 (PHD finger protein 14)
- CREBBP (CREB binding lysine acetyltransferase)
- PIAS4 (protein inhibitor of activated STAT 4)
- TDP2 (tyrosyl-DNA phosphodiesterase 2)
- JUND (JunD proto-oncogene, AP-1 transcription factor subunit)
- RUNX1T1 (RUNX1 partner transcriptional co-repressor 1)
- EPAS1 (endothelial PAS domain protein 1)
- CHMP4A (charged multivesicular body protein 4A)
- MAPK3 (mitogen-activated protein kinase 3)
- HDAC1 (histone deacetylase 1)
- ELP2 (elongator acetyltransferase complex subunit 2)
- SP1 (Sp1 transcription factor)
- RPL13A (ribosomal protein L13a)
- ACAD8 (acyl-CoA dehydrogenase family member 8)
- HTATIP2 (HIV-1 Tat interactive protein 2)
- APLP2 (amyloid beta precursor like protein 2)
- ATF2 (activating transcription factor 2)
- XRCC5 (X-ray repair cross complementing 5)
- ARID4B (AT-rich interaction domain 4B)
- ELAVL1 (ELAV like RNA binding protein 1)
- CAMK2B (calcium/calmodulin dependent protein kinase II beta)
- SRC (SRC proto-oncogene, non-receptor tyrosine kinase)
- HMGB1 (high mobility group box 1)
- SET (SET nuclear proto-oncogene)
- NCOR1 (nuclear receptor corepressor 1)
- AARS1 (alanyl-tRNA synthetase 1)
- RPS6KC1 (ribosomal protein S6 kinase C1)
- EIF5B (eukaryotic translation initiation factor 5B)
- ZMAT2 (zinc finger matrin-type 2)
- CCND1 (cyclin D1)
- STAT5B (signal transducer and activator of transcription 5B)
- CPLX2 (complexin 2)
- SCOC (short coiled-coil protein)
- SPI1 (Spi-1 proto-oncogene)
- MMP1 (matrix metallopeptidase 1)
- NUCLEOLIN (nucleolin multifunctional protein)
- TSC1 (TSC complex subunit 1)
- MEIS1 (Meis homeobox 1)
- MED23 (mediator complex subunit 23)
- EPRS1 (glutamyl-prolyl-tRNA synthetase 1)
- JUN (Jun proto-oncogene, AP-1 transcription factor subunit)
- MAPK14 (mitogen-activated protein kinase 14)
- UBC (ubiquitin C)
- SRA1 (steroid receptor RNA activator 1)
- NR3C1 (nuclear receptor subfamily 3 group C member 1)
- POU1F1 (POU class 1 homeobox 1)
- RUNX2 (RUNX family transcription factor 2)
- TLX1 (T cell leukemia homeobox 1)
- GNAS (GNAS complex locus)
- PFDN5 (prefoldin subunit 5)
- PRKDC (protein kinase, DNA-activated, catalytic subunit)
- SMARCA2 (SWI/SNF related BAF chromatin remodeling complex subunit ATPase 2)
- ZNHIT6 (zinc finger HIT-type containing 6)
- APP (amyloid beta precursor protein)
- PARP1 (poly(ADP-ribose) polymerase 1)
- SP100 (SP100 nuclear body protein)
- MAPK7 (mitogen-activated protein kinase 7)
- CAMK2A (calcium/calmodulin dependent protein kinase II alpha)
- SLIT2 (slit guidance ligand 2)
- CENPB (centromere protein B)
- PPME1 (protein phosphatase methylesterase 1)
- TCEAL3 (transcription elongation factor A like 3)
- UBE2I (ubiquitin conjugating enzyme E2 I)
- ARL6IP4 (ARF like GTPase 6 interacting protein 4)
- TP53 (tumor protein p53)
- SRSF11 (serine and arginine rich splicing factor 11)
- PLEC (plectin)
- NCOA3 (nuclear receptor coactivator 3)
- SV2A (synaptic vesicle glycoprotein 2A)
- LAS1L (LAS1 like ribosome biogenesis factor)
- IGF1R (insulin like growth factor 1 receptor)
- ETS2 (ETS proto-oncogene 2, transcription factor)
- SMAD3 (SMAD family member 3)
- EP300 (EP300 lysine acetyltransferase)
- EIF3A (eukaryotic translation initiation factor 3 subunit A)
- GFI1 (growth factor independent 1 transcriptional repressor)
- RUNX1 (RUNX family transcription factor 1)
- BRCA1 (BRCA1 DNA repair associated)
- PCNX1 (pecanex 1)
- FAM171A1 (family with sequence similarity 171 member A1)
- SERBP1 (SERPINE1 mRNA binding protein 1)
- TLX3 (T cell leukemia homeobox 3)
- TTC3 (tetratricopeptide repeat domain 3)
- SUMO2 (small ubiquitin like modifier 2)
- CDC5L (cell division cycle 5 like)
- RBBP6 (RB binding protein 6, ubiquitin ligase)
- RAD23B (RAD23 nucleotide excision repair protein B)
